GO Biological Process 2018
Organism: Drosophila melanogaster
Source: FlyEnrichr
Each entry lists genes annotated to a Gene Ontology biological process.

CG7737, CG5653, CG6034, CG8032, CG7460, CG10561 (spermine catabolic process (GO:0046208))
Naa40, CG31373, Naa35, Ntmt, san, CG31278 (N-terminal protein amino acid modification (GO:0031365))
ATP8A, Sec13, CG4301, sau, CG9981, Sec31 (Golgi vesicle budding (GO:0048194))
CG1598, Grp170, Trp1, Sec61alpha, Sec63, Sec61beta, Sgt (posttranslational protein targeting to endoplasmic reticulum membrane (GO:0006620))
CG10996, CG10467, Pgm1, Galk, CG4988, CG32445, CG32444 (galactose catabolic process (GO:0019388))
mus81, Psf2, Cdc45, CG5790, Cdc7, Sld5 (double-strand break repair via break-induced replication (GO:0000727))
CG6999, CG32708, CG40813, CG32706, CG10993 (endonucleolytic cleavage to generate mature 5'-end of SSU-rRNA from (SSU-rRNA, 5.8S rRNA, LSU-rRNA) (GO:0000472))
Nos, EcR, Lerp, CG5412, Jra, rtp, MED16, Eip75B (response to lipid (GO:0033993))
SCCRO3, SCCRO4, cort, fzy, SCCRO (positive regulation of ubiquitin-protein transferase activity (GO:0051443))
nrv3, CG11703, Atpalpha, JYalpha, nrv2, CG5250, CG33310, nrv1 (cellular sodium ion homeostasis (GO:0006883))
Adgf-D, Adgf-E, Adgf-A, Adgf-B, Adgf-C, Ada, Adgf-A2 (hypoxanthine salvage (GO:0043103))
tw, sordd2, sordd1, CG11999, CG32847, TER94, CG8141 (ER-associated misfolded protein catabolic process (GO:0071712))
CG18135, CG3942, CG2818, CG11619, CG9394 (glycerophospholipid catabolic process (GO:0046475))
Septin5, Septin4, Septin2, Septin1, pnut (septin ring assembly (GO:0000921))
CG6999, CG5645, CG32708, CG40813, RpS21, CG32706, CG10993, sta (endonucleolytic cleavage in ITS1 to separate SSU-rRNA from 5.8S rRNA and LSU-rRNA from tricistronic rRNA transcript (SSU-rRNA, 5.8S rRNA, LSU-rRNA) (GO:0000447))
CG8726, Snx16, THADA, Slob, CG13551 (negative regulation of ATPase activity (GO:0032780))
aop, sdk, Abl, Kr-h1, emc, p53, S6kII (negative regulation of neuron differentiation (GO:0045665))
Ski6, Mtr3, Rrp42, PCID2, Rrp46, Rrp45 (nuclear mRNA surveillance (GO:0071028))
Pgi, G6P, Pgk, fbp, CG9961, Tpi (gluconeogenesis (GO:0006094))
CG8219, Fs(2)Ket, Apl, Arts, Karybeta3, Tnpo (ribosomal protein import into nucleus (GO:0006610))
CG9547, Dark, CG2540, Sardh, Tina-1, CG10365, CG2811 (cellular modified amino acid catabolic process (GO:0042219))
CG10996, CG10467, Galk, CG4988, CG32445, CG32444 (galactose catabolic process via UDP-galactose (GO:0033499))
Grip75, Grip84, Grip163, Grip91, t-Grip91, Grip128, t-Grip84 (interphase microtubule nucleation by interphase microtubule organizing center (GO:0051415))
CG5877, CG10038, CG6204, HPS4, FBXO11 (chromatin silencing by small RNA (GO:0031048))
Rrp40, Ski6, Mtr3, Rrp4, Rrp42, tst, Rrp46, Rrp45 (nuclear-transcribed mRNA catabolic process, exonucleolytic, 3'-5' (GO:0034427))
Sema2a, Sema1a, Sema2b, Sema1b, Sema5c, PlexA (semaphorin-plexin signaling pathway (GO:0071526))
Rrp40, Trf4-1, Rrp4, Rrp42, Rrp45, Trf4-2 (nuclear polyadenylation-dependent tRNA catabolic process (GO:0071038))
nrv3, CG11703, Atpalpha, JYalpha, nrv2, CG5250, CG33310, nrv1 (cellular potassium ion homeostasis (GO:0030007))
Rrp40, Trf4-1, Rrp4, Rrp42, Rrp45, Trf4-2 (nuclear polyadenylation-dependent rRNA catabolic process (GO:0071035))
CG3224, emb, mbo, Nmd3, CG9286 (ribosomal large subunit export from nucleus (GO:0000055))
Vps2, CHMP2B, Chmp1, Vps24, Vps15, CG30423, Atg6 (late endosome to vacuole transport (GO:0045324))
Pzl, pain, brv3, brv1, brv2, Piezo, nompC, Pkd2 (detection of mechanical stimulus (GO:0050982))
Rrp40, Rrp4, Rrp42, tst, Pop2, Rrp45 (exonucleolytic nuclear-transcribed mRNA catabolic process involved in deadenylation-dependent decay (GO:0043928))
Rrp40, Ski6, Mtr3, Rrp4, Rrp42, Rrp46, Rrp45 (U4 snRNA 3'-end processing (GO:0034475))
CG12290, TyrRII, Dop1R2, Dop2R, DopEcR, Octalpha2R, Oct-TyrR, TyrR (adenylate cyclase-activating adrenergic receptor signaling pathway (GO:0071880))
AMPKalpha, CG7137, CG4629, Sik3, Sik2 (cellular response to glucose starvation (GO:0042149))
CG31373, psidin, Naa15-16, Naa30A, Naa20A, CG31278, Naa60 (peptidyl-methionine modification (GO:0018206))
Cdc42, Sec6, Exo84, Sec3, CG5199, Nup44A, aPKC (cellular protein complex localization (GO:0034629))
wal, ACOX1, Acox3, CG4586, Acox57D-p, CG17544, Acox57D-d (fatty acid beta-oxidation using acyl-CoA dehydrogenase (GO:0033539))
Mst27D, Eb1, CG15306, CG32371, CG18190, CG2955 (protein localization to microtubule (GO:0035372))
